Disease: Graves ophthalmopathy
Species: Drosophila melanogaster
Database: Alliance of Genome Resources disease annotations
Description: An autoimmune disease of eyes, ear, nose and throat that is characterized by upper eyelid retraction, lid lag, swelling, redness, conjunctivitis, and bulging eyes.
Identifier: DOID:0081120
Synonyms: Congestive Ophthalmopathy; Dysthyroid Ophthalmopathy; Edematous Ophthalmopathy; Infiltrative Ophthalmopathy; Myopathic Ophthalmopathy; Thyroid Associated Ophthalmopathy
Parent terms: is a autoimmune disease of eyes, ear, nose and throat; is a Graves' disease; is a Hereditary Eye Diseases
Evidence codes: IEA electronic annotation

Associated genes (7):
- CAH1 (Carbonic anhydrase 1): implicated via orthology, IEA based on CA1 (Hsa)
- CAH3 (Carbonic anhydrase 3): implicated via orthology, IEA based on CA1 (Hsa)
- Cat (Catalase): marker via orthology, IEA based on CAT (Hsa)
- CatB (Catalase B): marker via orthology, IEA based on CAT (Hsa)
- Lgr1 (Leucine-rich repeat-containing G protein-coupled receptor 1): implicated via orthology, IEA based on TSHR (Hsa)
- Spn28Dc (Serpin 28Dc): marker via orthology, IEA based on SERPINE1 (Hsa)
- unc-104 (uncoordinated-104): marker via orthology, IEA based on KIF1A (Hsa)
